PD085089
Homo sapiens, Probes & Drugs

Targets (6):
- CYP2C19 (cytochrome P450 family 2 subfamily C member 19): biochemical pActivity 5.5
- CYP2C9 (cytochrome P450 family 2 subfamily C member 9): biochemical pActivity 5.37
- CYP2D6 (cytochrome P450 family 2 subfamily D member 6 (gene/pseudogene)): biochemical pActivity 5.07
- CYP3A4 (cytochrome P450 family 3 subfamily A member 4): biochemical pActivity 5.26
- KCNH2 (potassium voltage-gated channel subfamily H member 2): biochemical pActivity 5.19
- KIF11 (kinesin family member 11): biochemical pActivity 8.02
